FOXA1 (forkhead box A1)
Homo sapiens, ChEA3 tissue library, urinary

Content: genes co-expressed with the factor in samples of this tissue

Co-expressed genes (300):
GRHL2, EDARADD, PIK3C2B, ARHGAP27, ARHGAP23, GATA3, DTX4, PTK6, TNFAIP2, TNFRSF21, NHSL3, MYH14, S100P, FOXQ1, ZDHHC20, SRC, ESRP2, BICDL2, RBBP8NL, SRMS, FAM174B, BLCAP, TMC6, SACK1H, SSH3,
ELF3, AC093162.5, CORO2A, VSIG2, ARFGEF3, CAPN1, KLF5, BCAS1, ESRP1, CBLC, AGR2, TBX3, CDC42BPG, CDC50B, ZNF440, KRT19, WNT7B, FER1L4, EPN3, RAB15, B3GNT3, ATP8B1, EVPL, CDH1, TMEM184A,
TRAK1, SAMD12, SLC29A3, HID1, MAPK13, TACSTD2, ALOX15, SGPL1, INAVA, GMIP, LRRC1, CARD11, BHLHE41, OVOL2, PPARG, PLEKHA7, TC2N, CNKSR1, ERBB3, SMIM22, PTPRU, UNC93B1, EPHB6, VGLL1, OSBPL2,
ST3GAL5, TFAP2C, ST3GAL1, VILL, PROM2, DHRS2, FXYD3, RAPGEFL1, IQANK1, DGKQ, FBXO41, IKZF2, SERINC5, RAB25, LYPD6B, POF1B, STYK1, IDH1, PLCD3, GPR78, UPK3B, RHBDL2, VIPR1, FGFR3, THEM6,
TRIM62, SPINT1, DNM2, MYCL, PABPC1, RALGAPA2, HS3ST1, SIDT1, UPK1B, VSIG10, ITPRIPL2, KCNN4, RAI1, STS, LAMA5, OVOL1, KRT7, PPP1R3D, KRT87P, RP11-19N8.2, BMP3, FGD3, TMEM87B, SLC39A11, SLC16A8,
ASCC2, MSX2, ARHGAP32, EMP2, TNK2, MFSD6, RP11-507K12.1, SERINC2, NECTIN1, ZNF552, PLA2G2F, PLEKHG6, CROT, SLC9A1, IL20RA, C1orf116, BTBD16, ACSL5, NCOA3, MBOAT7, CYP4F12, RALGAPB, RXRA, CNGB3, PRSS22,
DTX2, AHR, RP11-1166P10.1, ALOX5, SH3TC2, LRP11, ADAM10, IDUA, PLXNA1, TP63, PIGG, ZMYND8, ENTPD3, EHF, ADGRF1, PARP4, ACTL10, LRATD1, RNF223, ACOX3, NIPAL1, PADI3, SNCG, NIPAL2, CAB39L,
LPCAT4, RARG, MPZL2, MOB3C, ARFGEF1, C6orf132, UPK2, TTC6, TMPRSS4, RP11-757F18.3, MICAL2, DUX4L50, MAP3K5, ATP2C2, ST3GAL4, FAM110C, SH3BP1, TRERF1, B3GALT4, PIGZ, GPD2, MST1R, PRICKLE3, DENND2D, TMC7,
STK38, QSOX1, NT5C2, CRIPTOP5, MROH1, REL, CHMP4C, ATP9A, KHNYN, GRHL3, ANKMY1, TEKT5, SHROOM1, HPGD, ABHD17C, NPEPPS, RNF128, USP31, SPOCD1, LSR, SH2D4A, NPAS2, RPL37P1, TBC1D30, MMEL1,
PRR15, HS6ST3, STK24, TANC2, ZNF600, ZNF217, ZNF561, UVSSA, TMEM63A, NTF4, AP1G2, SDC1, RAB11FIP4, ZDHHC13, SEPTIN9, ARL14, SLC2A10, RP11-927P21.5, CEBPA, PCNX3, PLEKHM1, IL9R, ZNF812P, CLDN23, NRG4,
LNX2, PTPRS, ZNF846, OR7E91P, GJD3, ACER2, ZNF436, COL6A4P1, ACOXL, PWWP2B, GALNT1, ACP6, KB-1562D12.2, GSDMB, KRTAP5-9, FAHD2P1, ZNF823, DIPK2A, IGKV2OR2-10, ABCC3, PLXNB3, CTNND1, CLDN4, AC002366.3, GBP2,
SPIDR, OR7E62P, FOSL2, RP5-1049G16.4, SYTL1, TMC4, SDR42E1, RNF213, MADD, DQX1, MLPH, CYP4B1, SLITRK6, TMEM165, ZNF321P, RP11-326L17.1, FSTL4, POLR2J2, HAS3, MAVS, BROX, RP13-104F24.3, ENO1P1, RP11-22C11.1, SRCIN1
